GO term: NAD+ poly-ADP-ribosyltransferase activity
Species: Dictyostelium discoideum
Database: Gene Ontology annotations
Description: Catalysis of the reaction: NAD+ + (ADP-D-ribosyl)(n)-acceptor = nicotinamide + (ADP-D-ribosyl)(n+1)-acceptor.
Identifier: GO:0003950
Synonyms: NAD ADP-ribosyltransferase activity
Parent terms: is a pentosyltransferase activity
Aspect: molecular function
Evidence codes: IBA biological aspect of ancestor; IDA direct assay; IEA electronic annotation

Genes annotated directly (5):
- adprt1B (NAD+ ADP-ribosyltransferase): enables, IDA PMID:8328967; IEA; IBA
- adprt4 (BRCT domain-containing protein): enables, IEA; IBA
- adprt3 (NAD+ ADP-ribosyltransferase): enables, IEA; IBA
- adprt1A (NAD+ ADP-ribosyltransferase): enables, IDA PMID:8328967; IEA; IBA
- DDB_G0289141 (BRCT domain-containing protein): enables, IEA; IBA

Genes annotated directly: enables, IEA (8):
pARTf, DDB_G0288069, pARTg, DDB_G0278045, DDB_G0286613, DDB_G0287911, DDB_G0284015, adprt2
